# TEAD4 (TEA domain transcription factor 4)

Organism: Homo sapiens
Source: ChEA3 tissue library, osteoblast
Content: genes co-expressed with the factor in samples of this tissue

Co-expressed genes (300):
RBBP7, PPM1G, E2F2, TIMCC, JPT1, STMN1, LAS1L, HMGN2, PPP1CC, RRP36, HMCES, MAP3K9, CDC20, CCNB2, TCP1, TEDC2, RALY, NOP9, AURKA, UBE2S, CHAF1B, CENPV, CHRNA5, SF3A3, KARS1,
KNSTRN, FOXRED1, PSMC3, HDAC2, FH, CCT5, RBM38, NOP56, MRPS7, BIRC5, CIB2, SCN5A, HNRNPA3, GINS3, TROAP, CYRIB, PSMC5, IDH3B, REEP2, KLHL23, SMARCC1, FEN1, CENPI, SLC25A10, LIN52,
CCNB1, COPS3, RFC2, PSMC1, MRPS9, MSH2, PAFAH1B3, UBE2N, SUV39H2, MYBL2, SRSF3, C19orf47, EXOSC2, ATP5F1C, RANBP1, FBL, TRAIP, NASP, C19orf48P, RNF157, H2AZ1, DBF4B, DEPDC1B, UMPS, DNAJC9,
PNPT1, TEDC1, CCT7, KIF18A, PSMD6, EIF2B1, NDC80, TUBG1, ZWILCH, CCT2, CAMK1, POLE2, DCTPP1, CDC25C, PA2G4, PHF19, CSNK2B, TUBA5P, PSMD7, POLE3, ANKRD18B, GLO1, ECT2, LYAR, FN3KRP,
C1QBP, PHB1, SNRPB, RPSA, AURKB, PSMB6, CDK5RAP1, SAE1, CDC6, CCT4, F12, RAD51, SLC25A5, TTK, POLR2D, RFC3, ABI3, PKN3, SNRPA1, GLRX3, SMC1A, TOP6BL, NPM1, UTP6, NOL11,
ASF1B, SAAL1, HSD17B10, ELP6, NABP2, MAD2L1, GINS2, SRSF7, GRK6, TSEN54, PCNA, PRMT5, HNRNPM, DRG1, PSMG1, POLA2, RPUSD3, GINS4, NSUN5, CCT8, MFN2, COX5A, KRT18, SMARCB1, HMGB1,
PPP2CA, BUB1, ZYG11A, TK1, CENPK, NANS, MYL6, DBNDD1, PMF1, ZWINT, NTMT1, PSMB4, UCP2, MAD2L2, NCAPH2, EZR, VRK1, HNRNPA1, CPSF3, PPIL1, PARPBP, SNRNP25, TRIM26, WDR62, RFC5,
NGDN, BANF1, ZNF530, HAUS6, CDT1, NUDC, LCE1B, DTYMK, HELLS, ARHGDIB, ARRB2, MTFP1, RFC4, HMBS, TCOF1, RAE1, ODC1, LLGL2, BTF3, CENPH, TMSB10, PARL, DSN1, DLGAP5, DNTTIP1,
ALYREF, DYNC2I2, UBE2C, STMN3, MRPL12, ACTL6A, NSMCE4A, BRMS1, GGA2, CDCA7, CLSPN, CADM4, HSPA14, CCDC138, TYMS, SNU13, POLR3G, CEP76, FXN, HAUS8, PELP1, PSMB7, POC1A, UFD1, SGO1,
TSR1, ACOT7, NEK2, ORC6, CDCA5, SAMM50, RUVBL1, FSD1, AIF1L, CCDC150, UTP4, PPIA, NOP58, RTF2, ILF2, DHFR, EIF6, HPRT1, NME1, SARS2, RTCB, CDK2, R3HCC1, ACAT2, CYB5B,
NHLH2, PTGES2, CDCA3, HNRNPAB, ENSA, NUP88, CHCHD2, USP39, TSLIG3B, OLA1, SUMO3, CTNNBL1, MRPL15, RAD51AP1, PIMREG, TUBA1C, PSMB2, LRRC42, DNAJC8, MIIP, TIMM50, CSE1L, ILKAP, CDK2AP2, ESCO2,
NUCLEOLIN, MRPL28, H2AX, STOML2, HERC5, CGAS, DCTN3, PRPSAP2, CDC25A, WRAP53, RBPMS2, GMPS, NDUFA9, BCL2L12, PRELID1, BLM, KNOP1, NUF2, HNRNPD, NDRG2, DDX46, ATP5MC3, SRPK1, FXYD2, KIF15
